# lateral attachment of mitotic spindle microtubules to kinetochore

Organism: Mus musculus
Source: Gene Ontology annotations
Aspect: biological process
Evidence codes: ISO sequence orthology; ISS sequence or structural similarity

The cellular process in which sister chromatids become laterally attached to spindle microtubules as part of mitotic metaphase plate congression. Attachment precedes migration along microtubules towards the spindle equator (metaphase plate).

Genes annotated directly (1):
- Cenpe (centromere protein E): involved in, ISS; ISO

Identifier: GO:0099607
Parent terms: is a attachment of mitotic spindle microtubules to kinetochore
